Organism: Drosophila melanogaster
Source: Gene Ontology annotations
Aspect: molecular function
Evidence codes: IPI physical interaction

Genes annotated directly (2):
- cnk (connector enhancer of ksr): enables, IPI with Raf PMID:9814705
- lic (licorne): enables, IPI with Mekk1 PMID:11574474

GO term: mitogen-activated protein kinase kinase kinase binding
Binding to a mitogen-activated protein kinase kinase kinase, a protein that can phosphorylate a MAP kinase kinase.
Identifier: GO:0031435
Synonyms: MAPKKK binding
Parent terms: is a protein kinase binding
